Organism: Homo sapiens
Source: Human Phenotype Ontology gene annotations

Genes with this phenotype in their diseases (1):
- COL5A1 (collagen type V alpha 1 chain): Multifocal Fibromuscular Dysplasia (OMIM:619329, 2/4)

Phenotype: Celiac artery dissection
A separation (dissection) of the layers of the celiac artery wall.
Identifier: HP:0033982
Parent terms: is a Abnormal celiac artery morphology
